Organism: Danio rerio
Source: Gene Ontology annotations
Aspect: biological process
Evidence codes: IGI genetic interaction; IMP mutant phenotype; ISS sequence or structural similarity

Genes annotated directly (14):
- ada2b (adenosine deaminase 2b): acts upstream of or within, IMP PMID:24552284
- cfap251 (cilia and flagella associated protein 251): acts upstream of or within, IMP PMID:25010335
- csf3a (colony stimulating factor 3 (granulocyte) a): acts upstream of or within, IMP PMID:24128862
- irf2bp2a (interferon regulatory factor 2 binding protein 2a): acts upstream of or within, IMP PMID:34351909
- jagn1a (jagunal vesicle mediated transporter 1a): involved in, ISS
- jagn1b (jagunal vesicle mediated transporter 1b): involved in, ISS
- ncor1 (nuclear receptor corepressor 1): acts upstream of or within, IMP PMID:25156564
- runx1 (RUNX family transcription factor 1): acts upstream of or within, IGI with cebpa PMID:27751705
- satb1b (SATB homeobox 1b): acts upstream of or within, IMP PMID:25010335
- smarcd2 (SWI/SNF related BAF chromatin remodeling complex subunit D2): acts upstream of or within, IMP PMID:28369036
- spi1b (Spi-1 proto-oncogene b): acts upstream of or within, IMP PMID:17848559; IMP PMID:17881499
- srpra (SRP receptor subunit alpha): acts upstream of or within, IMP PMID:36223592
- usb1 (U6 snRNA biogenesis 1): acts upstream of or within, IGI with ela3l, ZFIN:ZDB-MRPHLNO-160509-4 PMID:25849198; IGI with ela3l, ZFIN:ZDB-MRPHLNO-160509-5 PMID:25849198; IMP PMID:25849198
- zbtb11 (zinc finger and BTB domain containing 11): acts upstream of or within, IMP PMID:28382966

GO term: neutrophil differentiation
The process in which a myeloid precursor cell acquires the specialized features of a neutrophil.
Identifier: GO:0030223
Synonyms: neutrophil cell differentiation; neutrophil granulocyte differentiation; neutrophil granulocytopoiesis
Parent terms: is a granulocyte differentiation
